# alphav-beta3 integrin-IGF-1-IGF1R complex

Organism: Homo sapiens
Source: Gene Ontology annotations
Aspect: cellular component
Evidence codes: IDA direct assay

A protein complex that consists of an alphav-beta3 integrin complex bound to insulin-like growth factor-1 (IGF-1) and type I insulin-like growth factor receptor (IGF1R). IGF1R is a heterotetramer that consists of two alpha-subunits and two beta-subunits.

Genes annotated directly (4):
- ITGAV (integrin subunit alpha V): part of, IDA PMID:19578119
- ITGB3 (integrin subunit beta 3): part of, IDA PMID:19578119
- IGF1 (insulin like growth factor 1): part of, IDA PMID:19578119
- IGF1R (insulin like growth factor 1 receptor): part of, IDA PMID:19578119

Identifier: GO:0035867
Parent terms: is a plasma membrane protein complex
